Factor: ESR1 (estrogen receptor 1) (part 19 of 19)
Species: Homo sapiens
Database: GTRD 20.06
Method: at least one ChIP-seq meta-cluster of the factor in the promoter, -1000 to +100 bp from the transcription start site

Bound genes, continued:
AC105935.2 ENSG00000235463 USH1C AC069287.2 C3orf38 AL022318.1 CPNE2 SNORA7B SRP14P5 CRB3 AC020978.5 ENSG00000235349 ENSG00000280054 DMBX1 LINC00408 ENSG00000261774 FCAR AC010198.1 DIPK1C FAM242D LINC00917 ENSG00000251368 ALX3 AC004946.1 LINC01402
CT83 ST14 GDAP2 MIR6757 KARS1 BIRC7 TPPP2 RIGI SLC25A3P1 PID1 ZNF222 ENSG00000235319 DHODH AL353681.1 LOC124903523 AC004946.2 TMEM87A POU5F2 MIR2467 ENSG00000220804 RPS15AP35 ENSG00000276771 ENSG00000269038 PNRC1-DT LOC124904117
AC007220.1 RN7SKP111 GCNAP1 RN7SKP222 RPL36AP27 ENSG00000259474 FLVCR2-AS1 AC090802.1 TRIML1 ENSG00000268295 ENSG00000267036 MIOX SPG21 GIGYF1 ENSG00000243531 ZNF123P ENSG00000225536 GALNT9 RN7SL784P UBE2L6 EEF1AKMT3 AC137590.2 FAM216B RPL7AP51 SLC71A2
RAB10 ENSG00000262561 ZNF91 TRBV7-3 ENSG00000268049 NRXN1-DT AL355994.3 Z83851.2 FAM43A RPS5P6 CXCL12 MKI67 MAGEB3 MTCYBP27 CD274 RNU1-98P AC079171.1 RPL22P7 AC079148.1 IL17REL AC145423.2 ARMC8P1 AL035250.2 RAB24 AC132872.3
ENSG00000225221 MSH5-SAPCD1 CRYBA1 PARP4 ENSG00000256181 ATP1A1-AS1 MIR4678 ENSG00000237885 ENSG00000229703 KCNQ1OT1 RN7SL554P ENSG00000188365 PTGER3 LOC105374910 C14orf119 ENSG00000170089 SNORD114-9 AC090791.1 RPSAP27 AC092070.3 ENSG00000254002 NUCLEOLIN TMEM126A ENSG00000275054 ENSG00000197536
AC099313.1 CDK15 RPL8P5 AC008067.1 HSPD1P5 CAPN10-DT ENSG00000231585 MIR7853 ENSG00000229785 ENSG00000130201 ENSG00000228242 AC025576.2 LOC105371887 LINC00484 MIR139 INTS7 TTC12-DT ENSG00000231534 ENSG00000253541 ERCC6L MIR520F ENSG00000278965 OR8B5P RNA5SP383 DLGAP5
ENSG00000270299 MRPS18A ENSG00000268942 ENSG00000277715 USP51 MIR3190 RPS12P29 PTPRC ENSG00000264971 CHROMR DUS2 AC117500.3 LOC107986768 ZNF730 RSPH14 AL583804.1 MACF1 KRTAP2-2 MIR548Z LRRC37A11P AC009102.1 AL049871.1 ENSG00000201931 ATMIN ENSG00000279811
ENSG00000266013 IRAK2 ENSG00000226580 H3P7 RN7SKP231 AC100786.2 ZFAS1 PSMB11 AL138808.1 ENSG00000213362 VHLL DHDH ENSG00000248426 PTGES ADAM21P1 ENSG00000237836 ENSG00000253391 ENSG00000246851 LINC-PINT RNU4ATAC8P ENSG00000265099 LOC107987142 ENSG00000226209 ENSG00000257433 SCARB1
LINC02225 RNU6-410P CARD16 ENSG00000253865 AC113386.1 ENSG00000256007 ZCCHC24 CCNG1P1 CA7 ENSG00000272383 ENSG00000225067 AC092757.2 AC106822.1 SBNO2 DESI1 F9 AC100778.2 ENSG00000199878 ENSG00000250939 ENSG00000282993 PDPN AC004257.1 EPHA6 ENSG00000254973 PRKCA
ENSG00000226005 SMG1P1 MRM3 BCL2L11 WDFY4 CYTIP AC120498.9 KAT8 HEATR9 ANKH AL133410.2 ENSG00000280399 POU3F4 LOC105372209 AP001172.2 ENSG00000225407 ENO4 RNA5S9 NUP98 KRTAP4-7 POU2F3-AS1 LINC01923 ELL3 DACT1 AL049840.5
ATXN7L1 MIR548O AC018450.1 AC113192.3 KCNK4-CATSPERZ AJ006995.1 RNU6-1282P ENSG00000235010 MIR550A2 RPL9P28 LRP6 LRRC36 RPS6KA3 ENSG00000267598 AL139099.4 MIR6797 ENSG00000279488 LOC105371734 ASTILCS MIR581 RN7SL435P TATDN3 ENSG00000264907 ENSG00000268614 AC080129.1
C2orf48 MIR1255B2 LINC02712 AC078962.2 RNA5SP210 TRIM8 CITED2 SLC25A53 ENSG00000233033 LOC100130357 PCDH12 PRLH ENSG00000258810 RN7SL563P ENSG00000261202 RPSAP55 LINC01777 MIR1269A KDM5A TGIF1 RNU6-1156P ENSG00000238254 AC005089.1 LINC01256 CLDN12
AC078880.2 AC009480.1 ENSG00000237868 TRPM3 SYNDIG1 SYT7 ENSG00000272081 ENSG00000234595 LOC124902477 RNU6-228P ENSG00000255309 RNASE4 ADGRF4 ENSG00000279681 TIGD6 FAM149A LOC100420930 CISD2 AL138820.1 ENSG00000223787 POU5F1B AL357054.3 EIF3IP1 SLC12A4 EIF1P4
INTS9 HOMEZ LINC01819 ENSG00000279771 SFXN4 ENSG00000226329 CDCA4P1 PDE3B AC022167.2 ENSG00000253654 CYP2D6 LOC102723670 AC015802.5 ENSG00000248456 AL133215.1 ENSG00000213025 KRT1 ADI1 AC091819.2 TWF2-DT PRAM1 MTND5P34 ENSG00000274605 SMIM20 UBTD1
ENSG00000200814 RNU6-1163P AL133481.1 AC016993.1 ENSG00000214266 AL392183.1 VDAC3 PDCL MBOAT1 ENSG00000261439 ZRSR2P1 ENSG00000279785 MIR3192 AF001548.1 RPS23 CALCR PSD3 DCANP1 RNU6-80P DCP1A ODAM AC245748.3 RCOR2 TMEM61 LINC00454
TRAJ46 BRINP1 LOC124904116 CNOT6 WDR1 TRAV5 AC021534.1 SPTLC3 ENSG00000256280 LOC102724087 SOCS5P3 ENSG00000278967 ENSG00000232595 FBXW7 LONRF3 NOL4L-DT KBTBD13 BRF1 CTXN1 AC090116.1 DNAJA2-DT MTND1P36 FOXN3-AS2 AC068726.1 ENSG00000232789
AL157834.1 ENSG00000248903 MIR548N RN7SKP266 MRPS25 SLC25A23 LOC124900352 VN1R65P OR55B1P ENSG00000226330 AP003115.1 GJE1 ENSG00000279160 LILRA4 ZNF747-DT ENSG00000228737 UBE2F-SCLY RN7SL530P ENSG00000228118 ENSG00000274024 LOC102724700 SRF ZBTB40 ENSG00000260658 ENSG00000271136
MIR4767 FAM218A AL031709.1 ENSG00000229081 ENSG00000283376 ENSG00000223841 LINC02103 RN7SKP158 RPL17P41 AL138918.1 ENSG00000251131 ENSG00000229975 IFITM5 ENSG00000228027 ENSG00000234548 RNU6-161P FBXO41 GRK6 IGFL2-AS1 AL162412.1 ITGB3BP DEPP1 RNU7-73P CD99P1 TOMM5
TFAP2D RPLP1P3 MS4A6A ENSG00000249127 CREB3L2 CFAP69P1 ANKRD13C FHP1 ENSG00000254749 AL133163.3 TMEM144 ENSG00000242272 LINC01961 AL390254.1 AC105180.1 NOP58 ACOX2 TRAV26-1 MRPL1 DNAJB5-DT WBP11P1 LOC101927143 SLC6A14 MIR8073 SVIL
ENSG00000259010 PLEKHB2 PAGE5 OR5AC4P AC005823.2 EGLN3 GULP1 RPS13P7 LINC02368 DHX8 MTATP6P24 ENSG00000231386 MMP7 ENSG00000231770 H3P13 MIR6768 LINC00926 RAG2 OAZ3 LINGO1 TP53RK RPTOR CEP85 DNAJB2 LINC01426
ORAI2 CENPX VPS51P10 PIK3R4 IL10 ANKRD49P2 LINC00494 AIPL1 ENSG00000235746 DDX43P3 LINC01956 ENSG00000270808 ENSG00000230673 ARHGEF33 AC008736.2 ENSG00000267581 PABPC4L TAS2R40 LOC124900277 TNR MTND1P14 MIR1273H DMP1-AS1 ENSG00000247228 FLT1P1
CCDC88C ENSG00000223874 TRGV7 ARL2BPP5 OR10Y1P ENSG00000280444 SH3GL1 AC010983.1 AC027682.2 LINC00642 INTS6P1 EFHC2 METTL23 ENSG00000218890 GMPR AP005273.1 PDHA1 ACSL1 ENSG00000258689 ENSG00000273974 AC068831.6 PAX8-AS1 ENSG00000279593 ZNF784 C1orf167-AS1
PGAM1P1 MIR489 ENSG00000255214 RNA5SP56 BARX2 MIR548F4 ATP6V1D ENSG00000255123 AL122125.1 ZNF833P ENSG00000237274 USP33 ENSG00000196390 NOL12 AC112721.1 ENSG00000251249 ENSG00000131885 DMXL1 LINC02210-CRHR1 ENSG00000277732 SREK1IP1P2 ENSG00000216913 ENSG00000271215 AL158166.1 MAP7D1
SRSF3 MIR4692 AC105393.1 SNHG7 ELL2P2 FHL1P1 ABCD4 MTND1P30 ENSG00000277444 ENSG00000253820 SNORA2C AC133480.1 VN1R28P SRSF2 MIR876 NDUFB8 HSPB2 ENSG00000234690 ENSG00000237379 LINC01525 AC022558.3 LOC101927188 NPW AL117335.1 ENSG00000241947
STEEP1 PSMA3 ENSG00000271077 TBCCD1 AC087379.2 ENSG00000270322 RPL21P112 VSTM4 SPINT1-AS1 MEGF10 CENPN ENSG00000243495 ENSG00000254262 AL355526.1 PTER PAOX ENSG00000223475 BPIFA4P ENSG00000224128 SNRPB2 SCAF1 ENSG00000253866 ENSG00000254010 KGD4 LOC100132686
ENSG00000279991 CYP11B2 CCDC77 STRBP ZNF215 ENSG00000226468 ACTA2-AS1 ACTP1 HMX1 ZFP64 ASS1P1 NAT8 RELCH AC080075.1 H2AZ2 TUBGCP4 LOC100422526 AKT1S1 AC064871.2 RN7SKP216 ENSG00000259983 ENSG00000232739 MIR548W SNORD38B CKLF-CMTM1
WDR46 DISC1 ENSG00000244259 ENSG00000215448 LARP7P2 ENSG00000223804 RNU6-586P AC009336.2 ENSG00000217776 LOC100506271 UPK3A CKMT2 TMEM266 CNOT6L COA3 UBE2B LOC100652967 H1-6 MIR6862-2 ENSG00000237139 LINC01291 LOC100310782 EAF1 KAT14 HLA-DRA
ANKRD9 ENSG00000249096 ENSG00000254487 KDM4C AL138995.1 ZSWIM2 RN7SL87P ENSG00000250863 MRS2 ENSG00000279572 ENSG00000226801 ENSG00000266950 ENSG00000223571 ZSWIM5 ENSG00000256678 EPB41 ENSG00000232736 ENSG00000232823 FCF1 LINC01815 AC018926.2 CACNA2D1-AS1 RN7SL751P LRRC20 RHOQ-AS1
KIAA2012 ENSG00000262519 ENSG00000271482 ENSG00000176923 C22orf23 EIF1AX PDLIM4 ENSG00000254198 CST5 BEST1 PLA2G4A ENSG00000166272 ENSG00000220583 AC007349.2 PLEKHH2 ENSG00000226659 MPPED1 R3HCC1L LOC100421336 ENSG00000280385 ENSG00000228589 SNORD83B TRGV9 RPPH1-3P PDE11A
ENSG00000256591 ENSG00000233581 PLEKHH3 OR5M5P ENSG00000233047 RAB23 RN7SL738P LINC02381 GUCY1A2 RPL27AP3 MIS18A ANGPTL7 ENSG00000278451 KRT32 LINC02583 SNRPBP1 LOC100506224 CCDC162P RPL13P11 ENSG00000278050 AC107905.1 LOC100631243 HCAR2 ARHGAP12 ENSG00000226477
ENSG00000225871 RNU6-1009P HSD17B1-AS1 ENSG00000254509 CDH5 UBXN4 RPL31P22 OSBPL3 UBAC2-AS1 IGFL1P2 CPN1 UBL3 SRPK3 LCN2 GPR52 ENSG00000219627 SIX2 ITPRIPL2 ENSG00000213866 ENSG00000253952 RAPGEF3 ENSG00000226074 LINC01962 ELOA ENSG00000279559
NAXE SH3BP5-AS1 LINC01876 LOC124900256 TUBB2A SLC19A1 SDHC SET PIGS ZNF559 ENSG00000241211 AMMECR1 LOC105372832 ENSG00000251001 PDE6G TH BNIP3P29 RNA5SP457 AL158152.2 MIR4786 TRIM55 MRAP-AS1 ENSG00000173810 ENSG00000253244 CSP2
OVCA2 TRBV3-1 TRGV5P AL591895.1 ENSG00000276758 ZNF107 TCEAL9 AL157688.1 ZSWIM3 ENSG00000251107 AC106739.1 CACNA2D3 ENSG00000229917 ZNF622 SORD2P CEP290 RPL12 ENDOD1 IL21R-AS1 AL691482.3 PEMT MIR6802 MBNL3 SMIM5 FGF7
TCHHL1 RN7SL487P RN7SL180P LOC102724452 SNX10 ENSG00000254668 ENSG00000267768 FCHSD2 KRT5 ENPP3 AKNAD1 TYK2 LIX1L KCNIP3 CPXM1 LINC02133 CLEC5A ENSG00000242634 RNU6-596P MESD AC128687.2 ENSG00000259238 IGLVIV-53 FOXD4L1 KRT7
ENSG00000181741 PMS2P7 MT1JP FAM78A WWC3 LOC100419913 ENSG00000225673 FAM76AP1 ENSG00000230525 PRPH2 MRGBP LOC124906147 AC005480.1 AC092279.1 TUBB8P1 ENSG00000279063 RPL29 LINC01503 CACNB2 AC091563.1 ENSG00000236527 ENSG00000243799 ENSG00000272884 ENSG00000283557 PART1
SNX16 ENSG00000282865 AC112495.1 BNIP3P23 ENSG00000204894 PPP4R3A RAB3GAP2 PSMA2P3 SEPTIN4 MUC15 RNU7-133P C2orf42 RIMS2 GRAPL RNU6-678P ENSG00000236035 RNASEL ACSM1 ZFPM1 ENSG00000232879 DOCK7 STK3 AC010531.5 LAMP5-AS1 ENSG00000226862
RPL21P107 ENSG00000258647 ENSG00000242307 ENSG00000204422 IQGAP2 ENSG00000236963 LINC00943 NCR2 DDX5P1 ENSG00000233211 AC074029.3 ENSG00000250662 LOC124900517 MT2A RBM11P1 CHCHD2P11 LINC03025 AC020551.1 FOXF1 TRIM44 ENSG00000256164 ENSG00000277576 PPP4R2 AC044839.2 TXN2
TMEM63A ATP6V0E2-AS1 ENTPD1-AS1 TMEM278 PEX11A MIR570 IARS1 LINC02425 SNORD12C SLC13A4 ENSG00000228626 CTNNAL1 ENSG00000213483 RB1-DT LINC00868 VTRNA1-3 ENSG00000223734 RORB AC005746.2 ENSG00000269552 ESR2 TPH2 ENSG00000236118 ADSS1 FCHO1
AC124283.1 ENSG00000213601 ENSG00000247844 ENSG00000213157 LINC01348 MRPS34 ANKRD52 RNA5SP411 KIF6 SLC6A1-AS1 ISM2 ENSG00000234748 PKN2 MRGPRX12P AC006435.3 NFU1 ENSG00000215562 LINC02984 FLVCR1 TMED5 CSF1R FAM184A AC017002.1 CYP2F1 RNY4P6
NEUROD6 GPX4 ENSG00000178457 TCTA TRIM63 CLPB EPM2A-DT MIPOL1 IGF2R UBE3A MIR374C ENSG00000180385 AC018809.1 LCK ABCA8 ZNF765 AC099542.2 ENSG00000118990 LOC124900350 TRIM46 ENSG00000260992 OR6Y1 LINC01973 FTLP13 BID
LINC00345 AC125494.1 TMEM121 UBLCP1 ENSG00000233825 ENSG00000258511 RN7SL605P AL355075.3 UBE2Q1 AC067747.1 ANKRD24 LINC00557 ENSG00000237609 ENSG00000227702 ENSG00000274414 RN7SL835P PTK2B ENSG00000279161 EGLN2 ENSG00000250869 ENSG00000213783 AP000879.1 ITGAV PRDX2 ENSG00000227776
ENSG00000239783 PDLIM7 ENSG00000271484 ENSG00000256708 NDUFB5P1 ENSG00000213210 BBIP1 SLC25A6P1 ENSG00000258754 ENSG00000237728 ENSG00000236867 ENSG00000254131 FSCN1 ENSG00000267475 SETSIP SNORD35B WNT11 ENSG00000249004 ENSG00000215179 MIR3976HG AC074050.4 ENSG00000225943 ENSG00000239801 FUT4 ENSG00000259354
KRTAP4-16 MMS19 GIGYF2 PCDHGA7 CFAP95 ENSG00000250644 SPATA2 SETD6 ENSG00000280064 RPL31P27 ENSG00000228974 ENSG00000235410 VGLL2 AC135050.5 OR2L6P ENSG00000258073 ENSG00000256852 ENSG00000172974 SMIM7 AHDC1 AC112907.1 ENSG00000254088 ENSG00000257966 LOC101926948 ENSG00000253118
DYNLL1 NCAPD2P1 RNU6-55P ENSG00000239254 ENSG00000262294 MIR4714 RPL5P3 LINC01830 RNU6-242P ESD AL050320.1 MTCYBP14 KLRD1 ENSG00000271335 PRSS8 LOC105274304 PPP1R13L RPL23AP81 RNU1-76P LOC100131496 PDE4B ISX-AS1 LCEP1 TENM4-AS1 SPIC
LOC124904582 ACTG1 CCDC87 TGM5 ENSG00000227946 NACA3P ENSG00000267678 ENSG00000224851 AC079340.1 ENSG00000225028 ZNF577 ENSG00000260036 ENSG00000224093 LOC401442 PIGQ ENSG00000253908 AC092130.1 ENSG00000246316 ENSG00000258679 PDZD8 AC010632.1 AC023510.2 LINC02752 LINC02727 RPS18P12
RN7SKP75 ANKRD34A HGD POMT2 NEUROG1 RN7SKP223 CXCR2 AL445490.1 ENSG00000225507 LOC100420790 AP001790.1 ENSG00000274798 ENSG00000279919 ENSG00000238022 ENSG00000182531 CALR RPL26P4 ENSG00000267333 RNU6-597P FBXO38 AL360157.1 PPIAP48 LINC02868 ENSG00000264340 ENSG00000275294
FER1L4 ENSG00000229435 PRODHLP ENSG00000275231 ENSG00000278895 ENSG00000215006 TXNDC9P1 TSPAN9 TNFRSF12A ENSG00000278424 ZNF436 ENSG00000248930 LINC02619 ZDHHC1P1 ENSG00000254482 ZBTB47 AC019349.1 EARS2 ASB1 IFT88 RNA5SP412 IQSEC3P2 FKBP1A ENSG00000251011 DPPA3P8
ENSG00000237645 NFKBIE FAU GPR141 MIR644A MYBPHL BATF TTC5 SPNS1 MSANTD4 C9orf78P2 LINC02371 SPACA4 ENSG00000255400 OR7E162P RABGEF1P2 CPA1 ENSG00000214772 ENSG00000215283 ZFP91 RPL23AP50 NGLY1 AC005339.1 ARMC10 ENSG00000273719
MIR933 ENSG00000267116 VSIR ENSG00000225806 ENSG00000251171 C9orf40 MC5R SBF2 RNU6-1146P TACR1 CCDC74A GFM2 ENSG00000244571 AC087277.2 SULT1C2 RNU6-240P ENSG00000213080 AC006357.1 AC068599.1 ENSG00000280242 SNORD38D AC110491.1 BTN2A1 ENSG00000201384 AP003100.1
GUCA1B DEFB122 RAC2 ENSG00000281741 OR1L8 AL049777.1 GBX2 TRPC6P3 OR2G6 RNU6-1285P ENSG00000253374 LINC01925 RNVU1-2 PSME2 PSMD14-DT TTI1 LINC00489 ENSG00000249410 AC007996.1 RNU11-6P PPP1R3F HLA-B ENSG00000250966 TNFRSF13B AC087393.2
RN7SKP207 ENSG00000258509 ENSG00000270578 SPCS2 COX6CP18 AC116096.1 ENSG00000255669 BNIP3P10 OR1J1 ZEB2P1 BRD1 EPB41L1 ALDH5A1 RNF150 ENSG00000248979 ENSG00000231723 ENSG00000230306 SEPTIN7P6 LOC124903889 AC016885.2 ADAMTS20 GID4 ENSG00000235672 ENSG00000222693 ENSG00000215790
TBCB DOK6 HNF1A-AS1 ENSG00000227397 AC136285.2 LINC01327 CPEB2-DT DKK2 ENSG00000257350 PUS7L ENSG00000236073 SLC60A1 AL591770.1 AL139254.1 CDIP1 MIR1244-3 LOC124900425 ENSG00000255899 ENSG00000236153 ENSG00000242324 THAP8 AL606491.1 GYS1 ENSG00000244361 RAPH1
FIBIN CRPPA MDH1B STX7 AC247036.1 MIR422A TTC23 ENSG00000248571 AC131902.1 RNU6-649P LRP2BP-AS1 RAI1-AS1 ZNF653 NUDT16-DT ENSG00000255190 ANKRD33 RN7SKP270 RNA5SP29 ENSG00000234353 MIR3202-1 ENSG00000255161 AC099811.1 LOC105371279 ENSG00000282034 CIB4
SOBP USP10 SEPTIN9 ENSG00000225521 TMEM184B-AS1 TAF5 ENSG00000255292 TYW1 C6 LYN ERG AC022164.1 SNORD114-31 ARHGAP11B-DT AC004817.1 ENSG00000251374 ENSG00000227413 LOC105373440 RPS16 OR52P2P AC099541.1 BTG1 ATP8B3 LINC02540 ENSG00000265883
IGLV5-37 NRAL RHPN1 PSME2P5 AC106798.1 APBB2 MIR107 ENSG00000227509 ENSG00000273904 IER2 KRT18P65 GRIK2 MIR619 TENM2 ENSG00000255003 C19orf84 ENSG00000255786 ENSG00000272305 ENSG00000277966 PIM2 WDR59 PKD1P6 ENSG00000270976 ENSG00000279043 ZNF772
SEPTIN8 AC087463.1 MYRF RNA5SP365 SAMD13 ENSG00000230097 NPHP1 AL390726.2 SCNN1D RNU6-204P ZNG1E CSNK2B ENSG00000232603 BNC2 MICB ENSG00000174930 ENSG00000179420 ZBTB37 NPM2 DDOST RPS4X ENSG00000229782 PARP16 MFSD11 RAD21L1
MIR7151 ENSG00000261800 ENSG00000255236 CST13P ENSG00000257777 ENSG00000234297 ALG2 ENSG00000227722 GNPDA1 ENSG00000226352 LRRC14B CYC1 CATSPERD LINGO1-AS1 DMRT3 RPL15P20 ENSG00000262962 ENSG00000248397 F2R ENSG00000255872 INTS6L-AS1 ENSG00000268643 QTMAN ENSG00000231744 AMHR2
CCDC187 LINC01686 ENSG00000234379 LINC01806 WFDC10B CNTN5 GIPC1 ENSG00000278868 OR4D11 HMCN1 VGLL3 AC025442.1 LOC100507250 ENSG00000223476 RPL14P3 TBC1D1 KRT8P38 PENK-AS1 RNA5SP505 LBX2-AS1 ENSG00000278880 LOC100420254 ENSG00000249305 ACSBG1 NELFA
MIR101-1 RNU6-1278P EFCAB9 ENKD1 SNORA30 AC006111.2 COA8 AC093117.1 EIF4A3 SPICP5 CEPT1 AC026471.3 RASSF3-AS1 KDM7A RNU6-890P ZNF517 PRDM2 RNU6-905P SERINC1 TAAR6 RNU6-839P PPP2R5B AL683813.1 AC009163.1 LINC02665
RN7SKP297 ENSG00000197692 ENSG00000237592 LAMA2 TMEM132D-AS1 ENSG00000283356 DCAF1 AC025280.2 AC105150.1 MSH4 FOXD3 RNU6-1126P MAP3K5 ENSG00000279752 ENSG00000249887 MIR548AB AC007998.4 AC036101.1 ENSG00000235945 LSMEM1 HTR5BP VPS51P11 TRBV9 MIR600HG MIEN1
ENSG00000248942 ENSG00000269179 LOC100132857 ENSG00000223828 RN7SL843P ENSG00000214125 FGF14-AS2 NCOA7 LRRC4C MAP4K4 ENSG00000260131 RN7SL228P ENSG00000224352 AC009065.1 ENSG00000237586 ENSG00000267550 LMNA SLC8A2 MIR4754 HIPK1-AS1 PACRG HAGLR C8orf76 OSBPL5 RN7SL325P
RPL7L1P21 HTR1B MYH9 ENSG00000279393 AC009486.1 ENSG00000257477 AC090115.1 TDRG1 LOC105379178 PTF1A RP2 RPL21P93 SHARPIN TUBBP6 ENSG00000188185 XAB2 PRKRIP1 ENSG00000272834 ENSG00000250857 ENSG00000273677 CSTPP1 AP000254.2 ENSG00000237351 ARMCX2 EPHA2
RAPGEFL1 AC092813.1 AC109927.2 ENSG00000276375 H4C11 SAMD12 IGHD1-14 NCKAP1P1 LOC100129923 LOC124900555 ENSG00000279360 LGALSL CES4A RNA5SP129 OR5AW1P LINC02389 LOC101928266 CST2 AP001062.1 AL136376.1 LINC02325 DNALI1 RN7SL375P ENSG00000260624 AP000355.1
LOC100507336 AC109309.1 PNLIPRP2 TM4SF1-AS1 NVL SDR42E1P5 LOC391674 AC005479.1 AC148476.1 IGLV3-22 ENSG00000279362 CLEC3B ATOX1 MACC1-OT1 ENSG00000254042 ENSG00000254601 ENSG00000268660 KRT19P1 LOC124900205 OR2T1 WIZ LINC01823 RN7SKP209 ENSG00000234626 CD180
AC130650.2 SELENOT IFNA14 AFF3 ZRANB3 LINC01875 AC012103.1 MMP24OS ENSG00000279207 LRRC56 CENPI TMEM69 RYR3-DT ATP2C2 DSG4 BMP7 SNORD1C ENSG00000279297 CCDC148 MRPL11 AC090679.2 AC243585.1 RPL6P3 ENSG00000243925 ENSG00000258168
SNORD115-37 MT-TM CSNK1G2-AS1 AL049629.1 AC012435.3 ROGDI HCG11 TRBV5-1 AC087318.1 AC074032.1 IL7 RNU6-835P ERO1A SLC35E4 ENSG00000229700 RNU6-762P KLK12 AC016588.2 RNU6-681P ENSG00000250562 KRT15 ENSG00000251279 LOC391711 ENSG00000237265 RNA5SP532
RN7SKP179 AC019130.1 ARHGEF35 CCT6P3 AC005288.1 FGF5 ENSG00000223452 SPINK7 TPPP PRM1 AMT ENSG00000226113 BMP2 PALMD ENSG00000279452 ENSG00000248966 LYPD5 AC003043.1 ENSG00000266312 ENSG00000271698 ARHGAP42 ENSG00000271200 KCNIP1 RUVBL1 ENSG00000214190
AHCTF1 LINC00654 MIR556 FOXQ1 ENSG00000253978 C5orf52 MZT1 WBP2 ENSG00000273734 KCTD19 AC069120.1 RN7SL244P LINC01142 NANOS1 THAP10 P3H2-AS1 ENSG00000219682 ENSG00000257643 ENSG00000252352 ANKRD60 ENSG00000224555 RN7SKP122 ENSG00000227495 C1S SYF2
ENSG00000236714 TAF11 CNNM4 PPP1R1A ZNF488 LRP1B ENSG00000250609 ENSG00000270499 SLC45A4-AS1 KLK15 GUCA1C RPL24 RN7SL380P ENSG00000243347 HPSE2 ST3GAL6 AP003393.1 UFM1 CAB39P1 OXGR1 ENSG00000225640 AC105137.2 LOC100422418 ENSG00000220871 ARPC5L
VASP PLPBP AC104002.3 RPL24P6 FAM221A ENSG00000249539 CTDP1 RNU4-68P AC234778.2 TRAT1 ATXN8OS ENSG00000216519 TOPAZ1 ENSG00000279865 RNF139-DT LINC00605 ENSG00000255291 AL049541.2 ENSG00000199640 ZSCAN31 AC130651.1 OR10G4 TREM1 ENSG00000250740 LINC00554
ENSG00000226745 AP002336.2 ARHGEF11 SFTPB PICK1 OR8B8 TAPT1 FTSJ1 MAX ENSG00000201640 ENSG00000283155 AC092675.2 RBM20 KRT4 PCMTD2 RN7SL41P SEC61G LOC124900532 AC023481.1 TLX1NB ENSG00000270728 OTOA AL512444.1 LOC124900536 ENSG00000219273
ENSG00000235454 LOC105375233 MIR6893 CASP5 H3P33 AL512408.1 CCDC74BP1 VPS36 RPL21P42 AC112211.1 ENSG00000259856 MIR6895 LOC124900309 OVCH1 ENSG00000229447 AP001109.1 RPRD1A AC007114.2 ENSG00000252850 PCBP4 CCAT2 FAR2P3 ENSG00000259424 C3 ENSG00000235189
GAS5 ITM2C AL391097.2 ADIRF AL162424.1 ENSG00000279818 MTATP6P20 ENSG00000224341 AL392083.1 ERMAP RPS3AP11 AL355870.1 AC073842.2 HSPBAP1 RN7SL837P AL137071.1 ENSG00000237106 OTOF ADRA1B LOC105372155 ENSG00000224906 LINC01483 NDUFA13 ENSG00000251003 ENSG00000197254
CBLN1 SYNPO2 LOC101929473 MIR605 RPS2P18 LOC100288803 SLC52A3 CD47 OR8J2 PCDHA4 PTPRO TAF8 RP1L1 PRDM9 TMUB1 ENSG00000266282 PKD2L1 ENSG00000266441 ENSG00000243116 LOC124902825 ENSG00000229664 CHST7 ENSG00000256667 ENSG00000235351 MIR378B
ACE LINC02652 CDAN1 LINC02068 FBXW5 GDF2 PCID2 LINC02331 C2orf92 RPSAP3 ENSG00000233105 IL34 ENSG00000249238 ENSG00000120341 LOC732229 ENSG00000241532 ENSG00000259564 TMED7-TICAM2 GNPAT REG3G GLULP6 TLE7 AL022067.1 PLEKHA5 ENSG00000233858
ENSG00000231593 ENSG00000249863 RNA5SP262 ENSG00000263212 TZMP1 SRM CKMT2-AS1 ACACA ELP1 SNORD115-33 EID3 SIGIRR LY75-CD302 ENSG00000248830 GLP2R SMIM14-DT ENSG00000248715 RN7SL870P MBD6 LEO1 AC010618.2 PRAC1 CCDC127 AL359091.4 SMU1
LINC03064 AC009955.3 SLC26A9 TBC1D3P2 LINC02240 LOC105379311 ENSG00000261239 P2RY8 RPL9P30 MIR7150 LOC105376713 MMP27 VPS33B-DT POFUT2 ANHX LINC01215 PNPLA6 GPR155 RAB6C ENSG00000180581 ING2-DT U2SURP AC007881.2 RBBP8NL ARSF
FP325332.1 ENSG00000233235 LOC124900824 ENPP7P4 MTHFS LOC100128610 ENSG00000267404 ACVR1 ZFP3 ZNF100 ENSG00000230024 VPS51P18 LINC01818 AC025423.1 ENSG00000231541 PHF13 CNN3 EEF1DP6 MTCYBP35 AL161734.1 GAPDHP22 TRIDDENT MIR3198-1 CEBPB ECE1
ENSG00000258973 RNA5SP228 ENSG00000230098 ENSG00000237373 GJC2 LINC00846 LINC03099 ENTHD1 SNTG2 AC002558.2 ZYXP1 AOC1 RN7SL101P MIR3945 PCDHGA5 SLC6A17-AS1 ENSG00000249141 NPSR1-AS1 PRKAB2 AL731577.2 ENSG00000277828 DENND5B DHCR7-DT ZNF257 TP53
GTF2F2P2 TRABD TNK2 AL157359.1 AC068987.1 PPP1R16A FZD10-AS1 AP005131.2 CHID1 ENSG00000230339 ERLNC1 GALNT6 ENSG00000275038 KLHL38 ENSG00000258457 ENSG00000236408 MCTP1 RNA5SP255 ENSG00000219881 AP003550.1 AC022201.1 RNU6-1203P ENSG00000283197 PDE9A AL117332.1
CFHR1 ENSG00000280449 ENSG00000265136 ABCC2 ENSG00000237749 PPP1R14B GSTO1 ENSG00000235411 MIR3174 ENSG00000249357 MIR6780A AC010974.1 HLA-DQA1 LRRC8B ENSG00000258120 LOC153910 SNRPB RNU6-754P PAM16 AL596188.1 ABHD12 ENSG00000270849 CLEC12B ENSG00000274075 NETO2
RN7SKP256 ENSG00000235848 ALDH3B2 AC113189.1 ZNF32 GLIS3-AS1 ENSG00000265015 ENSG00000260828 C6orf47 LRRN4CL MTCYBP37 RAB33A NPR2 GDAP1L1 LOC105373525 TBC1D29P ENDOU RNA5SP294 CYP1B1-AS1 SERPINA13P ENSG00000279479 OR4D8P AC004528.1 LINC01843 MIR5689HG
ENSG00000257894 TBC1D16 RNU6-312P ZNF678 AL513534.2 ENSG00000235243 ZFAND5 AC116158.2 CCDC33-AS1 LOC105375303 KRT35 ENSG00000224760 TTC14-DT LOC100419668 AL031651.2 DDB2 ENSG00000267376 LENG8 ENSG00000227973 SMARCE1P1 SAC3D1 AC008703.1 AC010273.2 MLH1 CIART
ENSG00000274855 AL161729.3 FAM47A SULT2B1 SNORA71D ENSG00000253100 FIGLA GUSBP11 RNU6-929P PDE4DIP NBPF26 AC100763.1 B4GALT4 ENSG00000259137 ENSG00000227205 LOC100421842 RNY1P3 ENSG00000236156 RUNDC1 GSE1 ECE1-AS1 PRCPP1 TRAJ1 ENSG00000258474 MRPL16
DCLK2 LOC107987014 ENSG00000279744 RPL21P61 C1orf232 ENSG00000223403 LINC02925 PDIK1L RNU6-1316P RN7SL820P ENSG00000260441 CD14 PDPK1 RNU6ATAC20P AC022893.1 AC010424.3 CREG1 GRM6 ENSG00000279994 MADD-AS1 UBA6 AC016831.1 ZC2HC1A ENSG00000226386 ENSG00000249452
CENPVL3 ENSG00000237821 AC011840.4 PTENP1-AS GGPS1 KCNS1 ZNF582 ARHGAP23 ENSG00000226415 PRMT2 LINC02897 PRDM16 NF1 TTLL10 PPP1R17 EEA1 EPRS1 FARSA-AS1 ENSG00000236312 SWAP70 CHAF1B RNU6-1176P ENSG00000231300 AC112721.2 RPL32P37
ENSG00000215297 PRDM8 GPR157 CLDN16 ENSG00000240992 AC104779.1 AC067817.2 MON2-AS1 FABP5P13 MIR548A1 LOC105377155 KATNAL1 TMEM63B TMEM109 ENSG00000240490 RLIG1 LPIN2 VN1R99P GCLM AQP12B CCDC107 PRKCSH RNU2-42P AL157400.5 ENSG00000243307
LSP1P2 ENSG00000254418 ENSG00000259308 HMGB1P32 ATP5F1E FANK1 RPSAP71 AC009654.1 ENSG00000272346 RPL5P21 SMG7 EXOC1 ENSG00000220483 AC245041.2 TRAJ14 AC002401.1 ENSG00000224829 RPN1 AC090155.1 ENSG00000279089 LOC100131736 HSPA8P1 DPH5-DT ENSG00000234863 ENSG00000279858
NINL SIRPB1 TCF3 LOC124900299 CYTH1P1 MMP11 AC002550.2 ENSG00000233216 CCDC122 AC027688.2 RNA5SP218 TMEM102 OR7M1P AL451074.5 LINC00705 RLIMP3 FAM237A CIMIP5 ENSG00000251118 GOLT1B RTP5 AC092794.2 ENSG00000254215 FAM187A SHISA4
SLC38A12 SLC6A18 LOC105377672 MTND3P7 VWFP1 RNU6-947P AC073359.2 INPP4A HDAC9 TET1 SAP18P3 CSNK1G1 OR52A1 AC019209.1 LDLRAD2 ZRANB2-DT CHCHD3 LINC01508 ZNF416 ENSG00000256948 ENSG00000280068 RN7SL293P ABCC10 HMGN1P33 ENSG00000260483
LOC105376174 KIAA1755 NAA80 ENSG00000224161 ENSG00000279640 DISC1-IT1 KRTAP20-2 LOC100419572 PCDHB9 TRIM42 FAF2P1 ENSG00000272205 GPR75-ASB3 ENSG00000253712 CDK2AP1 SNORD116-15 ENSG00000236542 DHRS2 ENSG00000215237 ENSG00000280193 PABPN1 SNORA2B LDB2 ZNF311 ENSG00000279649
LOC105379388 ENSG00000242729 TMPRSS12 ENSG00000228979 GK AL139824.1 LOC100422267 RBBP5 SNORD115-12 WRAP53 ENSG00000225344 MIR4443 ARMCX4 ANKEF1 COMMD3 EVPL ENSG00000111850 ENSG00000230840 CCNC AC005162.2 CDC42P1 PLB1 ENSG00000241434 ENSG00000270584 RPL21P34
RNU6-1196P PYY ITPRID1 SORCS1 ENSG00000259409 RPS27AP15 ENSG00000253428 IFTAP STOX2 AL392023.1 ENSG00000276650 ENSG00000223774 FAM171B ENSG00000280377 LINC02901 IMP3 KPNB1-DT AC111182.1 RUNX3 PBOV1 HNRNPA3P12 POLR1A ZNF696 ENSG00000264176 AC022150.1
ANGPTL5 ENSG00000248978 PUDPP3 ENSG00000217195 AL035691.1 ENSG00000226025 LINC00892
